hyaluronan metabolic process
Mus musculus, Gene Ontology annotations

The chemical reactions and pathways involving hyaluronan, the naturally occurring anionic form of hyaluronic acid. Hyaluronan is a type of non-sulfated glycosaminoglycan composed of the repeating disaccharide unit beta(1,4)-D-glucuronic acid-beta(1,3)-N-acetyl-D-glucosamine.

Identifier: GO:0030212
Synonyms: hyaluronan metabolism
Parent terms: is a glycosaminoglycan metabolic process
Child terms with annotated genes: hyaluronan biosynthetic process (6); hyaluronan catabolic process (18)
Aspect: biological process
Evidence codes: IEA electronic annotation; IMP mutant phenotype; ISO sequence orthology; ISS sequence or structural similarity

Genes annotated directly (6):
- Tnfaip6 (tumor necrosis factor alpha induced protein 6): involved in, ISS; IEA; ISO
- Habp4 (hyaluronic acid binding protein 4): acts upstream of or within, ISO PMID:10887182
- Cemip (cell migration inducing protein, hyaluronan binding): involved in, IMP PMID:28189611; IMP PMID:28284715
- Il15 (interleukin 15): involved in, ISO
- Has2 (hyaluronan synthase 2): acts upstream of or within, IMP PMID:21246657
- Hyal1 (hyaluronoglucosaminidase 1): involved in, ISS; IEA; ISO

Genes annotated directly: involved in, IEA (6):
Itih1 Itih2 Itih3 Itih4 Itih5 Itih6

Further genes annotated to more specific terms (21):
Stab2, Ccnd3, Hyal5, Gusb, Hyal2, Cd44, Slc9a1, Has1, Tgfb1, Lyve1, Fgf2, Cemip2, Il1b, Has3, Abcc5, Spam1, Hyal4, Hexa, Hyal3, Hmmr, Hexb
